# ccn2

Organism: Homo sapiens
Source: Harmonizome dataset GeneRIF Biological Term Annotations
Set type: biological term
Association: gene-biological term associations from literature-supported statements describing functions of genes
Measurement: association by literature curation

Genes (40):
AKT1, CCL2, CCN1, CCN2, CCN3, CCN5, CDC42, CKAP4, COL1A1, COL2A1, CSK, DAPK1, ETS1, F2, FGFR2, GAPDH, GDF15, HIF1A, IL1A, ITGA5, ITGAV, JAK2, LRP1, MAPK1, MAPK3,
MIR18A, MMP1, PTEN, PTH1R, RAC1, RHOA, S100A9, SMAD3, SMAD7, SNAI1, STAT3, TGFB1, TNC, VEGFA, YY1AP1
